T-helper cell differentiation
Homo sapiens, Harmonizome dataset GO Biological Process Annotations 2025

The process in which a relatively unspecialized thymocyte acquires specialized features of a T-helper cell. (Gene Ontology, GO_0042093)

Link: http://amigo.geneontology.org/amigo/term/GO:0042093
Set type: biological process
Association: gene-biological process associations from curated gene annotations
Measurement: association by literature curation

Genes (24):
- CRACR2A (calcium release activated channel regulator 2A)
- RORC (RAR related orphan receptor C)
- MYB (MYB proto-oncogene, transcription factor)
- MEN1 (menin 1)
- GPR183 (G protein-coupled receptor 183)
- IL6 (interleukin 6)
- PDP2 (pyruvate dehydrogenase phosphatase catalytic subunit 2)
- GATA3 (GATA binding protein 3)
- HMGB1 (high mobility group box 1)
- KMT2A (lysine methyltransferase 2A)
- IL21 (interleukin 21)
- TBK1 (TANK binding kinase 1)
- PTGER4 (prostaglandin E receptor 4)
- ICOS (inducible T cell costimulator)
- STAT4 (signal transducer and activator of transcription 4)
- ATP7A (ATPase copper transporting alpha)
- PIK3R1 (phosphoinositide-3-kinase regulatory subunit 1)
- ICOSLG (inducible T cell costimulator ligand)
- TMEM98 (transmembrane protein 98)
- IL12B (interleukin 12B)
- ZFPM1 (zinc finger protein, FOG family member 1)
- LEF1 (lymphoid enhancer binding factor 1)
- BATF (basic leucine zipper ATF-like transcription factor)
- FOXP1 (forkhead box P1)
